17880687-TableS4
Homo sapiens, Harmonizome dataset GeneSigDB Published Gene Signatures

Study: PMID:17880687
Link: http://genesigdb.org/genesigdb/signaturedetail.jsp?signatureId=17880687-TableS4
Set type: PubMedID
Association: gene-PubMedID associations by PubMedID of publication reporting gene signature
Measurement: association by data aggregation

Genes (198):
LNX1, CCL2, MIR367, ZNF738, SALL1, DCX, GABBR2, TOX3, BRINP1, SLC39A14, GALNT6, ZFP69B, PDLIM4, LEFTY2, MARVELD2, KLHL24, SMAGP, RAB31, CHST4, TCHP, CHST6, PTGIS, ZNF567, NHSL1, ID4,
SLC12A8, PDLIM2, SPRY4, LPIN1, TBC1D8, WSB1, PAPPA, AK4, SLC22A23, NRP1, FAM110B, PHLDA1, HLA-DPB2, F2RL1, AP1M2, DEPTOR, ARAP3, SSPN, OTUD7B, CDC14B, MALAT1, RARB, MCEE, KCTD20, GPC6,
FLT1, PTPRU, PTPRZ1, CYP1B1, PHLDA2, INHBB, ADA, PMP22, MARCKS, PLXND1, VAX2, SP5, VAT1L, MIR9-2, B3GALT5, CYP1A1, CNR1, DCAF7, SLC5A3, PHACTR2, KLF7, ZFHX3, TCF7, EPAS1, KCNJ4,
SAMD4A, IQGAP2, TRAF5, ADM, RHPN2, RET, NR6A1, SERINC5, ZBTB3, TIMP4, MAFF, FAM124B, ALG13, FXN, CALHM6, MTAP, KCTD12, JAM2, DIAPH2, HOXA3, TSHZ1, SYN2, TENT5B, NODAL, PDZD2,
MEX3B, PPM1L, EPB41L4A, VSNL1, PRKCH, PTGR3, HOXB5, GSAP, PBX1, HOXC4, RFTN1, CPLX2, NPTX2, CCNG2, CCDC186, SOX4, EMP3, PDGFA, DNAJC1, DMRT1, CTXN1, IRS1, SERTAD4-AS1, RIPOR3, TEK,
TBX3, REC8, TEAD4, WNK1, MBNL3, NFIA, AGMAT, CACNA2D3, CALML4, EVA1C, AK4P3, TNFAIP8, AKAP7, PURA, SCN4B, CNTNAP2, LIPT1, ICAM1, SHC3, MCOLN3, DUSP10, PRIMA1, MEIS1, ASPH, PALS2,
EMILIN2, ENPP1, PCDH17, HOXA5, FOXN4, SLC16A5, PIP5K1B, FLRT2, PCDHAC2, RBP1, KIF21B, HAS3, RTN4R, PRAC2, DLK1, MSX2, NINL, SUSD3, CARD10, FOS, FOXP1, CCND1, CD58, LIMCH1, KLHL7,
CXCL12, PRSS23, ERCC4, CORO2A, HOXB3, PPFIBP2, GCNT2, FST, WNT3, RUNX3, LPAR3, ZNF703, CA12, USP25, TNFRSF8, HOXB13, TNRC18, ANAPC16, NR5A2, MDN1, MAP3K5, ANKRD6, KAT2B
